# ZEB1 (zinc finger E-box binding homeobox 1)

Organism: Homo sapiens
Source: ChEA3, Enrichr query co-occurrence library
Content: the 300 genes that most often appear with the factor in gene lists submitted for enrichment analysis

Co-occurring genes (298):
TCF7L2, NCOA3, ZEB2, PXDN, EGR1, DLEC1, VIM, FN1, DDR2, ETS1, JUN, FBN1, NRP1, VCAN, MEF2C, BHLHE40, FGFR1, SPARC, NR3C1, TIMP3, PIK3R1, THBS1, SERPINB8, AKAP12, CD44,
CCND2, FOS, IL6ST, DPYSL2, MMP2, MYC, MAP1B, CCND1, CALD1, PLPP3, NFIA, FSTL1, PRNP, CDKN1A, FERMT2, MBNL1, CAV1, NFIB, IGFBP5, RUNX1, CXCR4, VEGFA, EBF1, TGFBR2, HHAT,
BCL2, CCN2, PDGFRA, SMAD3, DCN, ABCA1, LRIG1, ARID5B, COL5A1, DAB2, SERPINE1, FOXO1, F2R, KLF4, DUSP12, FYN, TRPS1, ACTA2, CDH11, EMP1, AXL, EPAS1, AKT3, NCAM1, TIMP2,
TRAF3, NID1, COL1A1, TPM1, SVIL, SNAI2, TNS1, EGFR, PDPK1, ITPR1, DUSP6, LGALS1, HOOK2, ZBTB20, COL4A1, TGFBI, CDK6, SERPINE2, LPP, DPYSL3, COL1A2, PXMP2, COL3A1, IGFBP3, KLF6,
TNC, CXCL12, CDH2, MEIS2, CELF2, TCF12, ZFP36L1, CCN1, MYLK, TGFBR3, COL5A2, SLIT2, CXCL10, TXNIP, NR2F2, AURKB, LTBP1, CTDSP2, LHFPL6, AHNAK, FOXP1, DST, CLIC4, PTGS2, COL4A2,
CRIM1, PALLD, CCDC80, SGK1, PDGFRB, STAT3, CFH, LPAR1, PDE4B, RORA, TGFB2, GEM, HIF1A, S1PR1, LIFR, SOX4, IGFBP7, LAMC1, JAG1, ZCCHC24, MEIS1, MSRB3, LOX, SMIM29, MARCKS,
ITGA6, MSN, SDC2, PTP4A3, ANTXR2, SYNE1, ANXA1, MRTFA, RUNX2, JUNB, DDIT4, HTRA1, RHOB, PLK2, GJA1, HEG1, RGS2, ITGA5, ELK3, BCL6, LAMA4, VCAM1, STAT1, PTEN, ADAMTS1,
COL6A3, NELL2, CELSR1, ATF3, PRKCA, NOTCH1, HOOK1, CYP1B1, UTRN, PRKCSH, CDC42EP3, C1D, FLNB, KLF9, ITGB1, IGFBP4, EFNB2, ALCAM, FOSL2, RBMS3, NDRG1, BTG2, SLC2A3, CHD6, FLT1,
ID3, SEMA3C, NAV1, ANTXR1, IGF1R, POLR1G, WIPF1, PKN1, FOXO3, PLPPR3, MAP4K4, MYCBP2, NAV2, TNFAIP3, COL6A1, ATXN1, TFPI, PHLDA1, ADAM19, SPTBN1, RECK, FLI1, NT5E, ETS2, PDGFC,
NFIX, ACTN1, PDE4D, ZFPM2, PIGU, NFKB1, LIMCH1, PLAGL1, PDCD4, NIBAN1, EGR2, PBX1, WNK1, COL6A2, IRF1, ITM2C, TEAD1, PRDM1, SATB1, LEF1, CAVIN1, ADD3, GSN, PRRX1, AHR,
HDAC9, KCTD12, PHLDB2, SULF1, MGLL, PMEPA1, WNT5A, SH3PXD2A, ITGA4, ID2, BTG1, MBNL2, NRIP1, FNDC3B, HIVEP2, FILIP1L, SOCS3, SORBS1, POSTN, DOCK4, ZFHX3, MYH10, GNPDA1, FBLN5, NR2F1,
ANXA2, ERBIN, KIT, ATP2B4, TAGLN, MCAM, MEF2A, APP, SMAD7, TNS3, MITF, CLU, ARL4C, GADD45B, EPHA4, IL1R1, KLF7, VCL, LIMA1, RGL1, NOTCH2, FAT4, SERPINF1
